# 15958562-Table1

Organism: Homo sapiens
Source: Harmonizome dataset GeneSigDB Published Gene Signatures
Set type: PubMedID
Association: gene-PubMedID associations by PubMedID of publication reporting gene signature
Measurement: association by data aggregation

Genes (27):
- CDKN3 (cyclin dependent kinase inhibitor 3)
- PTPRG (protein tyrosine phosphatase receptor type G)
- CXCL8 (C-X-C motif chemokine ligand 8)
- BICD2 (BICD cargo adaptor 2)
- CCNA2 (cyclin A2)
- SERPINE1 (serpin family E member 1)
- EREG (epiregulin)
- DAPK3 (death associated protein kinase 3)
- CYP1A1 (cytochrome P450 family 1 subfamily A member 1)
- CIAO1 (cytosolic iron-sulfur assembly component 1)
- QTMAN (queuosine-tRNA mannosyltransferase)
- DR1 (down-regulator of transcription 1)
- TOE1 (target of EGR1, exonuclease)
- GNPDA1 (glucosamine-6-phosphate deaminase 1)
- RHOD (ras homolog family member D)
- HSD17B11 (hydroxysteroid 17-beta dehydrogenase 11)
- KAZN (kazrin, periplakin interacting protein)
- FOXM1 (forkhead box M1)
- HMGN4 (high mobility group nucleosomal binding domain 4)
- ZNF302 (zinc finger protein 302)
- ARID4A (AT-rich interaction domain 4A)
- CDC25B (cell division cycle 25B)
- CENPA (centromere protein A)
- NEK2 (NIMA related kinase 2)
- KIF20A (kinesin family member 20A)
- KDELR2 (KDEL endoplasmic reticulum protein retention receptor 2)
- MMD (monocyte to macrophage differentiation associated)

Study: PMID:15958562
Link: http://genesigdb.org/genesigdb/signaturedetail.jsp?signatureId=15958562-Table1
